# hsa-miR-501-3p

Organism: Homo sapiens
Source: Harmonizome dataset TargetScan Predicted Nonconserved microRNA Targets
Set type: microRNA
Association: target gene-microRNA associations predicted using nonconserved miRNA seed sequences
Measurement: association by computational motif search

Genes (226):
PROM2, LDHAL6A, ZNF488, SUMO1, CLN5, TMSB15A, CCR1, TMEM220, SLC2A12, TMEM135, MAN1A2, TC2N, TMEM67, CCN3, ERMN, ZFX, CCDC3, COL12A1, TBCC, DAPK1, CHODL, SLC26A6, AMN1, DCAF4L2, OLFM4,
NFYB, SCD5, PALS1, SREK1, SSX2, CYP27C1, ZNF189, SSX1, ARHGEF10, ARL17A, JDP2, SSX4B, SSX3, SLC25A13, CHD6, SSX7, SSX4, MARCKS, SSX2B, ITGA9, SEC14L4, SLC6A15, WDR3, TRIM27, FCGR1A,
AIFM2, PPARA, AADACL3, MAPK9, SLCO5A1, CDC27, MTNAP1, SEPTIN8, TTLL6, ADAP2, PRPH2, BBS10, MID1, IFT57, RCHY1, GAREM1, JAZF1, LIPA, P2RX1, STAT2, SLC35E1, ADARB1, MRPL35, CASP10, ZNF148,
DCAF8, NPHS1, SEPSECS, TIPRL, NEDD8-MDP1, SMYD1, ZNF674, CST3, RNASEH2B, ARPP21, MDP1, TEKT4P2, ASPH, NEFM, RBP1, CLEC4D, ZFP42, EXOC5, PSMD11, MICAL2, PLK2, CRNKL1, MGAT1, ZNF800, BSPRY,
MRPS27, PCDH11X, ZNF654, SLC35F6, RPE, RAI2, FLYWCH1, TBC1D23, PHF13, NIFK, MYBL2, SATB1, ACTR2, RNF14, TMEM169, ZIC1, PYHIN1, CRYBG1, CRISP2, RNF10, STAU2, UST, NAA16, S100PBP, SLC7A14,
DDX20, FSAF1, FBN2, ALDH18A1, CTTN, TIMELESS, USP48, TOMM40L, AKT3, ABHD18, CYP39A1, KBTBD8, FUNDC2, ARHGEF15, RAD21, CFAP263, HDHD2, TMEM170B, C8orf33, SETD3, RASSF5, ENPP4, ADIPOQ, ABHD3, MITF,
PRR23C, ALDH1L2, NOTO, ADGRE1, ZNF708, DISC1, HLA-DQA2, NFX1, HOXC13, DST, AMDHD1, SVOPL, TMEM41B, HEY1, TRIM5, PPDPFL, MTMR7, ASPNAT, RCOR3, PRR11, PDE4C, PTGDR2, YTHDC2, MYO3B, SELE,
MAB21L1, LMOD3, AFG3L2, GTF2H1, NQO1, GPR65, ADAMTS9, ELMO1, SMIM13, SETX, MTCL2, TSPAN32, CCR9, GIPR, ADCY7, DCLK3, ATF7IP2, OTULIN, SLC35F3, PNLIPRP1, ZNF844, PMAIP1, KCNT2, SEMA5A, CEP19,
GAPVD1, ZPBP2, AHNAK, ITGB3BP, SERTAD2, DGKB, C16orf54, XPO4, ODAPH, PSMA5, MMEL1, LRR1, LYPD5, RPRD1B, SEMA3D, IL25, TP53RK, ASCC3, KCNQ5, FAM120C, NUDT13, HES2, SUMF1, TMEM213, RNFT2,
ANKRD27

Link: http://www.targetscan.org/cgi-bin/targetscan/vert_70/targetscan.cgi?mirg=hsa-miR-501-3p
